PNKP
Homo sapiens, Harmonizome dataset Pathway Commons Protein-Protein Interactions

polynucleotide kinase 3'-phosphatase. This locus represents a gene involved in DNA repair. In response to ionizing radiation or oxidative damage, the protein encoded by this locus catalyzes 5' phosphorylation and 3' dephosphorylation of nucleic acids. Mutations at this locus have been associated with microcephaly, seizures, and developmental delay.[provided by RefSeq, Sep 2010] (NCBI Entrez Gene Database, 11284)

Link: http://www.ncbi.nlm.nih.gov/gene/11284
Set type: interacting protein
Association: protein-protein associations from low-throughput or high-throughput protein-protein interaction data
Measurement: association by data aggregation

Genes (322):
IGF2BP1, SYNCRIP, THRAP3, H1-0, POLR2E, AGTPBP1, HNRNPA2B1, SMARCA5, LSM1, XPA, MARK2, PSIP1, SRP14, POLR3H, SNRNP200, HDLBP, UBC, RTRAF, RFC4, LIG3, POLG, HSPA9, G3BP2, POLR3A, SATB1,
U2AF2, DDB2, MRPS9, RPS9, YWHAZ, HNRNPLL, HMGA2, RPS10, RPL23, CAPRIN1, TARDBP, RBM42, PATZ1, MCM3, UBE2O, MPO, PCBP1, RPS3A, CNBP, RPS4Y2, RPL4, RPS11, XRCC5, EHHADH, NOLC1,
HNRNPA3, SUPT16H, RPA2, DDX18, FUBP3, RPL23A, HMGA1, IMPDH2, DCAF1, TCOF1, DTYMK, SMAD5, RPS6, THYN1, RBM3, POLR2H, HNRNPK, SRSF4, USP10, LRPPRC, RPS15A, RPS29, RPL17, PTBP1, RECQL,
TFAM, RPS2, POLRMT, THAP11, GTF2I, RFC3, RALY, RPL27A, POLG2, RNASEH1, NAA38, H1-3, TRMT112, HMGB2, RPL24, STRAP, GLUD1, CTSG, MSH2, MSI2, CMSS1, FN1, RAMAC, RPS25, DIS3,
METTL17, FUS, HP1BP3, H1-5, SYNE1, ARID3B, SRSF3, TRMT61A, CDK11B, KLF16, NUCLEOLIN, RPS13, HNRNPR, TRIM37, HNF1A, SFPQ, EED, FBL, RSL1D1, HSPA7, XRCC6, CSDE1, HNF4A, DDB1, ELAVL1,
KHSRP, APP, CRCP, H1-4, SSBP1, U2AF1, LSM14A, PABPN1, MGME1, RBM19, SUB1, SNRPD3, TIAL1, HMGB3, RBM39, DDX20, ALKBH2, NRDC, GZMK, TOP1, CGGBP1, PECR, NOM1, FOXK1, TP53BP1,
RPA1, RPS7, C19orf53, RPS28, LRRC59, LIG4, POLR1C, RPL22, ZNF787, HNRNPL, CIRBP, SMARCAL1, SRSF2, SSB, MRPS2, LSM2, H1-10, MSH6, G3BP1, GRSF1, TAF15, POLR3C, MACF1, NOL3, HNRNPA0,
ATF2, RBM4, SNRPA1, NONO, CCDC59, RPA3, PARP2, POLR3D, SRSF7, SUV39H1, TRMT6, ALYREF, RPS18, KIFC1, NUP93, RBM14, KDM1A, PARP1, HNRNPU, PEG10, PRKDC, RPL8, RPS8, TMEM214, ZC3H15,
MRPS23, EXOSC7, RPL35, FUBP1, RFC5, SND1, MYOZ1, RFC1, ZC2HC1A, SLIRP, RTCB, NASP, RPS23, DNAAF5, DRAP1, MSH3, PCBP2, RPS14, ATAD3B, MOGS, SSRP1, XRCC4, CPSF7, RPS4Y1, SNRPD2,
CMAS, RPS26, MID1, HNRNPD, DDX1, RPS17, HNRNPDL, ASPH, HNRNPC, RPS24, EWSR1, LSM3, XRCC1, SNRPB2, HMGB1, DUS3L, RPS3, LYZ, PSPC1, YBX1, ARK2N, POLR3B, TIA1, HNRNPAB, CTCF,
TFPI, DIS3L2, REPIN1, MNDA, DNAJC9, EIF4H, CPSF6, SOX9, MAGEA11, MCM5, ARID3A, H4C6, KRTAP4-12, TDP1, IGF2BP2, SRSF5, RPL36A, XRN2, RPL31, AZU1, RPL26, RBMX, POLB, APTX, UHRF1,
TSLIG3B, DECR2, FTSJ3, LIN28B, RPS4X, GPATCH4, ASF1A, YBX3, RPL37, PATL1, SLC25A12, RNMT, MORF4L2, DR1, LAS1L, RNASE3, DAZAP1, NFAT5, LSM14B, MAP4, UBA52, H1-2, RFC2, MPG, ERI1,
POLR3F, MTREX, DDX55, RBMS1, HSPA8, HNRNPA1, HNRNPH1, SRP9, GEMIN5, POLR1D, IGF2BP3, TRIM26, DDX3X, SET, HNRNPM, RPL38, BANF1, GEMIN4, POU2F1, YWHAQ, POLR3E, DDX5
